# GO0000808 origin recognition complex

Organism: Homo sapiens
Source: miEAA, miRWalk GO mature

microRNAs (16):
hsa-let-7b-5p, hsa-miR-1-3p, hsa-miR-100-5p, hsa-miR-122-5p, hsa-miR-124-3p, hsa-miR-186-5p, hsa-miR-192-5p, hsa-miR-193b-3p, hsa-miR-215-5p, hsa-miR-320a-3p, hsa-miR-484, hsa-miR-505-3p, hsa-miR-877-5p, hsa-miR-92a-3p, hsa-miR-92b-3p, hsa-miR-99a-5p
